# Prolonged ST Segment MP:0010570

Organism: Mus musculus
Source: Enrichr library MGI Mammalian Phenotype Level 4 2024
Set type: genes associated with a phenotype
Resource: http://www.informatics.jax.org/

Genes (14):
Cap2, Carf, Esrrg, Fbn2, Flywch2, Gatm, Iah1, Klhl29, Laptm4a, Nadsyn1, Rwdd3, Scarb1, Sh3tc1, Wbp1l
